Organism: Homo sapiens
Source: Enrichr library Reactome 2022
Set type: genes taking part in a curated pathway
Resource: https://reactome.org/download-data

Genes (45):
- GALC (galactosylceramidase)
- B4GALNT1 (beta-1,4-N-acetyl-galactosaminyltransferase 1)
- ASAH2 (N-acylsphingosine amidohydrolase 2)
- GLB1 (galactosidase beta 1)
- CERK (ceramide kinase)
- ARSD (arylsulfatase D)
- ARSH (arylsulfatase family member H)
- ARSA (arylsulfatase A)
- ESYT1 (extended synaptotagmin 1)
- SMPD4 (sphingomyelin phosphodiesterase 4)
- ARSF (arylsulfatase F)
- SMPD3 (sphingomyelin phosphodiesterase 3)
- ARSG (arylsulfatase G)
- NEU2 (neuraminidase 2)
- SMPD2 (sphingomyelin phosphodiesterase 2)
- ARSJ (arylsulfatase family member J)
- ASAH1 (N-acylsphingosine amidohydrolase 1)
- CTSA (cathepsin A)
- UGT8 (UDP glycosyltransferase 8)
- SFTPA2 (surfactant protein A2)
- ARSL (arylsulfatase L)
- ESYT3 (extended synaptotagmin 3)
- ARSK (arylsulfatase family member K)
- HEXB (hexosaminidase subunit beta)
- SUMF1 (sulfatase modifying factor 1)
- NEU3 (neuraminidase 3)
- GLB1L (galactosidase beta 1 like)
- ESYT2 (extended synaptotagmin 2)
- B3GALNT1 (beta-1,3-N-acetylgalactosaminyltransferase 1 (Globoside blood group))
- GLTP (glycolipid transfer protein)
- EGFL7 (EGF like domain multiple 7)
- ENPP7 (ectonucleotide pyrophosphatase/phosphodiesterase 7)
- GBA3 (glucosylceramidase beta 3 (gene/pseudogene))
- HEXA (hexosaminidase subunit alpha)
- ARSB (arylsulfatase B)
- NAT8 (N-acetyltransferase 8 (putative))
- CPTP (ceramide-1-phosphate transfer protein)
- STS (steroid sulfatase)
- NEU4 (neuraminidase 4)
- UGCG (UDP-glucose ceramide glucosyltransferase)
- SMPD1 (sphingomyelin phosphodiesterase 1)
- GBA2 (glucosylceramidase beta 2)
- SUMF2 (sulfatase modifying factor 2)
- ARSI (arylsulfatase family member I)
- GM2A (ganglioside GM2 activator)

Gene list: Glycosphingolipid Metabolism R-HSA-1660662
